GO term: miRNA transport
Species: Gallus gallus
Database: Gene Ontology annotations
Description: The directed movement of microRNA (miRNA) into, out of or within a cell, or between cells, or within a multicellular organism by means of some agent such as a transporter or pore.
Identifier: GO:1990428
Synonyms: microRNA transport
Parent terms: is a RNA transport
Aspect: biological process
Evidence codes: IEA electronic annotation; ISS sequence or structural similarity

Genes annotated directly (1):
- YBX1 (Y-box binding protein 1): involved in, IEA; ISS
